GO term: G2/M transition of mitotic cell cycle
Species: Aspergillus nidulans FGSC A4
Database: Gene Ontology annotations
Description: The mitotic cell cycle transition by which a cell in G2 commits to M phase. The process begins when the kinase activity of M cyclin/CDK complex reaches a threshold high enough for the cell cycle to proceed. This is accomplished by activating a positive feedback loop that results in the accumulation of unphosphorylated and active M cyclin/CDK complex.
Identifier: GO:0000086
Synonyms: mitotic G2/M transition
Parent terms: is a mitotic cell cycle phase transition; is a cell cycle G2/M phase transition
Aspect: biological process
Evidence codes: IBA biological aspect of ancestor; IEA electronic annotation; IGI genetic interaction; IMP mutant phenotype

Genes annotated directly (8):
- ANIA_00226 (putative ubiquitin conjugating enzyme (UbcC)): involved in, IEA
- nimT (tyrosine protein phosphatase nimT): involved in, IBA | acts upstream of or within, IMP PMID:6376468
- cmkA: acts upstream of or within, IMP PMID:8898358
- plkA (protein plkA): acts upstream of or within, IMP PMID:15659171
- ANIA_00808 (Set1-mediated histone H3-K4 methylation subunit Swd1): acts upstream of or within, IGI with AspGD:ASPL0000012068 PMID:24835271
- skpA (SCF ubiquitin ligase subunit skpA): involved in, IEA
- ANIA_01237 (recombinase RAD51): involved in, IEA
- nimA: involved in, IBA | acts upstream of or within, IMP PMID:3294854; IMP PMID:6339527

Genes annotated directly: involved in, IBA (5):
ANIA_00699, ANIA_02265, ANIA_04935, ANIA_09302, nimX
